# Thioxanthen-9-one

Organism: Homo sapiens
Source: DSigDB
Evidence: PubChem bioassay activity

Targets (1):
- SMARCA2 (SWI/SNF related BAF chromatin remodeling complex subunit ATPase 2)
